# Schizophreniform Disorders

Organism: Homo sapiens
Source: DisGeNET, curated associations
Class: Mental or Behavioral Dysfunction

Associated genes (14):
- AVP (arginine vasopressin): score 0.30; CTD; 1 papers
- BDNF (brain derived neurotrophic factor): score 0.30; CTD; 1 papers
- DRD5 (dopamine receptor D5): score 0.30; CTD; 1 papers
- GRIN1 (glutamate ionotropic receptor NMDA type subunit 1): score 0.30; CTD; 1 papers
- NR3C1 (nuclear receptor subfamily 3 group C member 1): score 0.30; CTD; 1 papers
- HTR1B (5-hydroxytryptamine receptor 1B): score 0.30; CTD; 1 papers
- HTR2A (5-hydroxytryptamine receptor 2A): score 0.30; CTD; 1 papers
- NTRK1 (neurotrophic receptor tyrosine kinase 1): score 0.30; CTD; 1 papers
- PVALB (parvalbumin): score 0.30; CTD; 1 papers
- SNAP25 (synaptosome associated protein 25): score 0.30; CTD; 1 papers
- SELENBP1 (selenium binding protein 1): score 0.30; CTD; 1 papers
- RBM12 (RNA binding motif protein 12): score 0.30; CTD; 1 papers
- CPLX2 (complexin 2): score 0.30; CTD; 1 papers
- CPLX1 (complexin 1): score 0.30; CTD; 1 papers

UMLS: C0036358
